phosphatidylcholine biosynthetic process
Homo sapiens, Harmonizome dataset GO Biological Process Annotations 2025

The chemical reactions and pathways resulting in the formation of phosphatidylcholines, any of a class of glycerophospholipids in which the phosphatidyl group is esterified to the hydroxyl group of choline. (Gene Ontology, GO_0006656)

Link: http://amigo.geneontology.org/amigo/term/GO:0006656
Set type: biological process
Association: gene-biological process associations from curated gene annotations
Measurement: association by literature curation

Genes (20):
- ABHD3 (abhydrolase domain containing 3, phospholipase)
- APOA1 (apolipoprotein A1)
- APOA2 (apolipoprotein A2)
- CEPT1 (choline/ethanolamine phosphotransferase 1)
- CHKA (choline kinase alpha)
- CHKB (choline kinase beta)
- CHPT1 (choline phosphotransferase 1)
- GPAT4 (glycerol-3-phosphate acyltransferase 4)
- LCAT (lecithin-cholesterol acyltransferase)
- LPCAT3 (lysophosphatidylcholine acyltransferase 3)
- MFSD2A (MFSD2 lysolipid transporter A, lysophospholipid)
- PCYT1A (phosphate cytidylyltransferase 1A, choline)
- PCYT1B (phosphate cytidylyltransferase 1B, choline)
- PEMT (phosphatidylethanolamine N-methyltransferase)
- SH2D3C (SH2 domain containing 3C)
- SLC44A1 (solute carrier family 44 member 1)
- SLC44A2 (solute carrier family 44 member 2 (CTL2 blood group))
- SLC44A3 (solute carrier family 44 member 3)
- SLC44A4 (solute carrier family 44 member 4)
- SLC44A5 (solute carrier family 44 member 5)
